GO term: carotenoid metabolic process
Species: Bos taurus
Database: Gene Ontology annotations
Description: The chemical reactions and pathways involving carotenoids, tetraterpenoid compounds in which two units of 4 isoprenoid residues joined head-to-tail are themselves joined tail-to-tail.
Identifier: GO:0016116
Synonyms: carotenoid metabolism
Parent terms: is a terpenoid metabolic process
Child terms with annotated genes: carotenoid biosynthetic process (1); carotenoid catabolic process (1); xanthophyll metabolic process (2)
Aspect: biological process
Evidence codes: IEA electronic annotation

Genes annotated directly (1):
- BCO2 (beta-carotene oxygenase 2): involved in, IEA

Further genes annotated to more specific terms (1):
RPE65
